Regulator (lncRNA or gene): lncZBTB39 (tachykinin precursor 3)
Species: Homo sapiens
Database: LncTarD

Positively regulated targets (1):
- THSD7A (thrombospondin type 1 domain containing 7A): Pre-eclampsia, ceRNA(miR-210), cell invasion(-);cell migration(+); PMID 32222649
